Organism: Sus scrofa
Source: Gene Ontology annotations
Aspect: molecular function
Evidence codes: IBA biological aspect of ancestor; IEA electronic annotation

Genes annotated directly (3):
- CD27 (CD27 molecule): enables, IBA; IEA
- CD8A (CD8 subunit alpha): enables, IEA
- KLRD1 (killer cell lectin like receptor D1): enables, IEA

GO term: MHC class I protein complex binding
Binding to a class I major histocompatibility complex.
Identifier: GO:0023024
Parent terms: is a MHC protein complex binding
